PD084004
Homo sapiens, Probes & Drugs

Targets (5):
- KDR (kinase insert domain receptor): biochemical pActivity 5.45
- KIT (KIT proto-oncogene, receptor tyrosine kinase): biochemical pActivity 7.43
- LCK (LCK proto-oncogene, Src family tyrosine kinase): biochemical pActivity 6.26
- MAPK14 (mitogen-activated protein kinase 14): biochemical pActivity 5.76
- SRC (SRC proto-oncogene, non-receptor tyrosine kinase): biochemical pActivity 5.92
